# insulinoma cell

Organism: Rattus norvegicus
Source: TISSUES (Jensen lab), knowledge channel; confidence from 1 to 5
Aspect: BrendaTissueOBO

A cell of a usually benign tumor of the insulin-secreting cells of the pancreas.

Genes annotated directly: confidence 4, UniProtKB-RC (9):
Cacna1d Foxm1 Galr1 P2ry1 Pax4 Rph3al Stk39 Sytl4 Zbtb10

Identifier: BTO:0000632
Parent terms: is a pancreatic cancer cell
